# negative regulation of platelet activation

Organism: Macaca mulatta
Source: Gene Ontology annotations
Aspect: biological process
Evidence codes: IEA electronic annotation

Any process that decreases the rate or frequency of platelet activation. Platelet activation is a series of progressive, overlapping events triggered by exposure of the platelets to subendothelial tissue.

Genes annotated directly: involved in, IEA (6):
- PDGFB (platelet derived growth factor subunit B)
- PDGFRA (platelet derived growth factor receptor alpha)
- PDGFA (platelet derived growth factor subunit A)
- SERPINE2 (serpin family E member 2)
- C1QTNF1 (C1q and TNF related 1)
- APOE (apolipoprotein E)

Further genes annotated to more specific terms (8):
ADAMTS18, ALOX12, CD9, MPIG6B, PRKCD, PRKG1, SH2B3, TMX1

Identifier: GO:0010544
Parent terms: is a regulation of platelet activation; is a negative regulation of blood coagulation; is a negative regulation of cell activation
Regulates: negatively regulates platelet activation
Child terms with annotated genes: negative regulation of platelet aggregation (10)
